Gene list: Thoracoschisis MP:0008923
Species: Mus musculus
Database: Enrichr library MGI Mammalian Phenotype Level 4 2024
Set type: genes associated with a phenotype
Resource: http://www.informatics.jax.org/

Genes (14):
Adamts3, Atg16l1, Brd2, Col4a2, H13, MORC2, Npat, Nsun2, Prmt7, Psph, Rpgrip1l, Sh3pxd2a, Syt1, Trappc9
